PD217046
Homo sapiens, Probes & Drugs

Targets (5):
- KCNJ3 (potassium inwardly rectifying channel subfamily J member 3): cellular pActivity 5.64
- KCNJ5 (potassium inwardly rectifying channel subfamily J member 5): cellular pActivity 5.66
- KCNJ6 (potassium inwardly rectifying channel subfamily J member 6): cellular pActivity 5.64
- LMNA (lamin A/C): biochemical pActivity 4.8
- RORC (RAR related orphan receptor C): biochemical pActivity 4.85
